hydroxypyruvate reductase (NADH) activity
Macaca mulatta, Gene Ontology annotations

Catalysis of the reaction: (R)-glycerate + NAD+ = 3-hydroxypyruvate + NADH + H+.

Identifier: GO:0008465
Synonyms: glycerate dehydrogenase (NAD+) activity
Parent terms: is a hydroxypyruvate reductase [NAD(P)H] activity
Aspect: molecular function
Evidence codes: IBA biological aspect of ancestor; IEA electronic annotation

Genes annotated directly (1):
- GRHPR (glyoxylate and hydroxypyruvate reductase): enables, IBA; IEA
